Disease: Joubert syndrome 9
Species: Rattus norvegicus
Database: Alliance of Genome Resources disease annotations
Description: A Joubert syndrome that has material basis in homozygous or compound heterozygous mutation in the CC2D2A gene on chromosome 4p15.
Identifier: DOID:0111004
Synonyms: JBTS9
Parent terms: is a Joubert syndrome; is a digenic disease; is a intellectual disability; is a kidney disease; is a Eye Abnormalities
Evidence codes: IEA electronic annotation

Associated genes (1):
- Cc2d2a (coiled-coil and C2 domain containing 2A): implicated via orthology, IEA based on CC2D2A (Hsa)
